Cryptomeria japonica: curated Gene Ontology annotations
Source: UniProt-GOA
Evidence codes: IDA direct assay; IEP expression pattern; ISS sequence or structural similarity

extracellular region (cellular component, GO:0005576)
- Q5NTA4 (Endochitinase 4): located in, ISS

chitin catabolic process (biological process, GO:0006032)
- Q5NTA4: involved in, IDA PMID:15725197; involved in, IDA PMID:29756783; involved in, IDA PMID:28032262

defense response to fungus (biological process, GO:0050832)
- Q5NTA4: involved in, IDA PMID:29756783

response to UV-B (biological process, GO:0010224)
- Q8H996 (Pathogenesis-related thaumatin-like protein 3.1): involved in, IEP PMID:16203714

response to abscisic acid (biological process, GO:0009737)
- Q5DWG1 (Pathogenesis-related thaumatin-like protein 3.5): involved in, IEP PMID:16203714

response to arachidonate (biological process, GO:1904550)
- Q5DWG0 (Pathogenesis-related thaumatin-like protein 3.6): involved in, IEP PMID:16203714
- Q5DWG2 (Pathogenesis-related thaumatin-like protein 3.4): involved in, IEP PMID:16203714
- Q8H994 (Pathogenesis-related thaumatin-like protein 3.3): involved in, IEP PMID:16203714

response to ethylene (biological process, GO:0009723)
- Q5DWG2: involved in, IEP PMID:16203714

response to salicylic acid (biological process, GO:0009751)
- Q5DWG2: involved in, IEP PMID:16203714

response to salt stress (biological process, GO:0009651)
- Q8H996: involved in, IEP PMID:16203714
- Q5DWG2: involved in, IEP PMID:16203714

chitin binding (molecular function, GO:0008061)
- Q5NTA4: enables, IDA PMID:29459179; enables, IDA PMID:28032262

endochitinase activity (molecular function, GO:0008843)
- Q5NTA4: enables, IDA PMID:15725197; enables, IDA PMID:29756783; enables, IDA PMID:28032262
